# Nfib (nuclear factor I/B)

Organism: Mus musculus
Source: TFLink, small-scale evidence

Targets (2):
- Fam89b (family with sequence similarity 89, member B): chromatin immunoprecipitation assay, inferred by curator [GTRD, TRRUST]; PMID 9056636, 29087512, 27924024
- Col2a1 (collagen, type II, alpha 1): inferred by curator [TRRUST]; PMID 17904922, 29087512
